Disease: thanatophoric dysplasia
Species: Homo sapiens
Database: GenCC gene-disease validity submissions
Identifier: MONDO:0017042

Genes (1):
- FGFR3 (fibroblast growth factor receptor 3): definitive (autosomal dominant, ClinGen) PMID:7647778 PMID:7773297
